Secretory diarrhea
Homo sapiens, DisGeNET, all sources

UMLS: C0267557
Class: Disease or Syndrome

Score 0.1 to 0.3 (8):
MYO5B, CFTR, SLC9A3, SPINT2, FOXP3, NLRC4, PLVAP, SNHG22

Score below 0.1, mostly text-mined (11):
VIP, SLC26A3, GUCA2A, GUCA2B, IL13RA1, RAC2, SLC5A1, TAPBP, NHERF2, ABCC4, ANO6
